recycling endosome
Homo sapiens, miEAA, miRPathDB GO Cellular component mature

microRNAs (7):
hsa-miR-1537-3p, hsa-miR-875-3p, hsa-miR-152-3p, hsa-miR-1299, hsa-miR-19a-3p, hsa-miR-101-3p, hsa-miR-148a-3p
